# itr-1

Organism: Caenorhabditis elegans
Source: WormEnrichr library Gene Interaction Hubs BioGRID 2018
Set type: interaction partners of the named gene

Genes (11):
- daf-2 (Insulin-like receptor subunit beta;Protein kinase domain-containing protein;receptor protein-tyrosine kinase)
- sem-5 (Sex muscle abnormal protein 5)
- let-60 (Ras protein let-60)
- glp-1 (glp-1/Notch intracellular domain)
- let-756 (Protein let-756)
- bar-1 (Beta-catenin/armadillo-related protein 1)
- let-23 (Receptor tyrosine-protein kinase let-23;receptor protein-tyrosine kinase)
- sos-1 (Son of sevenless homolog)
- clk-2 (Telomere length regulation protein clk-2)
- egl-15 (Myoblast growth factor receptor egl-15;receptor protein-tyrosine kinase)
- sma-6 (Serine/threonine-protein kinase receptor sma-6)
